STAT3 (signal transducer and activator of transcription 3)
Homo sapiens, ChEA3 tissue library, circulatory

Content: genes co-expressed with the factor in samples of this tissue

Co-expressed genes (299):
RP11-766F14.2, ADAMTS9, CISH, RPL7L1P3, ACTA1, GRAMD4, SYNM, RP5-916O11.3, AC013461.1, HIPK2, NUDT4, AC117490.2, RP11-571F15.2, CLIC5, YBX3, AC007618.3, RP11-579O24.1, AKAP6, ATP11A, OR56B2, BRINP2, CLIC6, RP11-317F20.2, STYXL2, SLC38A8,
OR52N5, TECRL, EDNRB, ARHGEF12, OR52N3P, HRH2, PCP4L1, DGKD, OR52N1, PALM2AKAP2, DCP1B, RBMX2P4, RP11-129G17.2, CDH19, ETNPPL, PCDHGA9, RP11-90O23.1, PDE4D, CTA-125H2.3, OR56B1, PM20D1, PCDH9, AC006026.12, ADAMTS4, CSRP3,
HP, CMYA5, VPS13D, TAC1, MYPN, RP11-795J1.2, LONRF2, MYO18B, HSPB7, LPP, ENPP4, HDAC4, RP1-37M3.8, PCDHGB6, PCNT, HIPK1, NDUFB5P1, COBL, PLA2G2A, APOBEC2, PLCL2, KCNIP2, DENND5B, XIRP1, BNIP3P30,
MAPK4, PDLIM5, SIK2, PCNX1, XPR1, AGO2, PDK4, RPL7L1P2, ARHGAP5, EYA4, FHL5, KALRN, MESTP1, POPDC2, GPR22, ATP2A2, WNK1, RP11-546M4.1, AMELX, VN2R3P, HPR, RP11-420K10.1, MED28P6, CHRDL2, KLF9,
DOC2B, UBE2L2, VPS26BP1, PCDH20, SLCO5A1, AP000925.2, EGLN3, CEACAMP2, RALGAPA2, REDIC1, NR2C2, PTPRG, HMBOX1, QKI, CACNA1C, NRAP, HIPK3, RP11-1060J15.3, SETD5, POPDC1, SETP6, STOM, MPP3, USP28, RP11-93M12.1,
OPN5, PHLDB2, FAM135A, PPFIBP1, RP13-228J13.10, ZNRF2, KLHL41, SETP21, PPP1R1A, COX6CP18, MARK1, ITGB1BP2, STRN, PIKFYVE, COX6CP17, RASL12, RAB21, ADGB, PANK3, PEX26, PDE3A, PCDHGB9P, AACSP1, BLTP3A, KB-1907C4.2,
DYRK1A, SNRPGP3, FEM1B, NEURL1B, SLMAP, MID1, CAMK2D, PROX1, NIBAN1, MYORG, FYB2, DCAF10, OR5H3P, LARP4, SNX1, BTBD3, CTB-95B16.1, NFAT5, JADE1, NME1P1, ADRB3, NUFIP2, NAMPT, OR52P1, AFDN,
RP11-1259L22.2, DNAJC19P8, ID4, FNDC3A, SH3GLB1, FOXN3, JPH1, RP1-27C22.1, KCNQ1, EFCAB5, GOLGA4, TTN, APOD, SEMA6A, AC005105.2, PCGF5, AC002366.3, PCDHGB3, GAS7, CFL1P1, COL23A1, PPTC7, RP11-1007J8.1, RP11-801G16.2, RP11-99A14.1,
ROCK2, RP11-8L18.3, RP11-456J20.2, IGSF9B, ADRA1A, NCOR1, LRRC4, RNF115, SLC22A5, ANKRD17, KLHL8, ABLIM1, VEZF1, RP11-420A21.1, PLEKHA7, ALPK3, KIF1B, ZNF8, ACTN2, LRRTM2, NTRK3, ZNF839P1, GALNT17, CCSER1, MYOT,
DAPK2, SPEN, HIGD1AP17, CMTM5, PALLD, USP49, CHRNA2, BMPR1AP1, AAK1, CD180, HTR1DP1, RP11-144M17.1, ZNF445, B3GALT2, BMPR2, LRCH3, SCNN1G, ABHD2, KCNQ3, AFF4, ESRRG, STAG3L5P, NPY6RP, ZNF750, PCDHGA6,
GRAMD1B, SUPT16HP1, CA1, MRTFB, BCL6, ABCB9, RPS15AP34, PRSS48, ASH1L, APOL4, ABCC6, TLL2, PRAMEF18, RP11-536C10.2, SYPL2, SPDYE5, RP11-381O7.3, GLP2R, ATP8A2P1, SLITRK2, INSYN2A, SMG1P3, RP5-926E3.1, RPL7L1P10, ERVFRD-1,
CTD-2381F24.1, A2M, ZKSCAN1, PDLIM1P4, MEIS2, TACR1, ZNF106, PGAP1, RP11-44F21.4, CTB-127M13.1, SNX2P2, SBF2, EEF1DP3, RP11-119H12.3, RP11-159H10.4, ZC3H11A, ATP6V0CP2, RP5-1087E8.2, MTHFR, HECTD4, SPARCL1, NFIB, ACSM6, RPL17P19
